structural constituent of synapse-associated extracellular matrix
Bos taurus, Gene Ontology annotations

The action of a molecule that contributes to the structural integrity of the extracellular matrix of the perisynaptic space (the extracellular space adjacent to the synapse) and the synaptic cleft.

Identifier: GO:0150043
Synonyms: extra-synaptic extracellular matrix structural constituent; structural constituent of extra-synaptic extracellular matrix; synapse-associated extracellular matrix structural constituent
Parent terms: is a extracellular matrix structural constituent
Aspect: molecular function
Evidence codes: IBA biological aspect of ancestor; IEA electronic annotation

Genes annotated directly (2):
- HAPLN4 (hyaluronan and proteoglycan link protein 4): enables, IEA
- LAMB2 (laminin, beta 2 (laminin S)): enables, IBA; IEA
